Compound: VU 0240551
Species: Homo sapiens
Database: Probes & Drugs

Targets (5):
- FTL (ferritin light chain): biochemical pActivity 4.7
- MAPK1 (mitogen-activated protein kinase 1): biochemical pActivity 4.65
- MAPT (microtubule associated protein tau): biochemical pActivity 4.7
- SLC12A2 (solute carrier family 12 member 2): cellular pActivity 6.25
- SLC12A5 (solute carrier family 12 member 5): inhibitor; biochemical pActivity 6.25; cellular pActivity 6.25
